Organism: Xenopus laevis
Source: Alliance of Genome Resources disease annotations
Evidence codes: IEA electronic annotation

Associated genes (2):
- nr0b1.L (nuclear receptor subfamily 0 group B member 1 L homeolog): implicated via orthology, IEA based on NR0B1 (Hsa)
- nr0b1.S (nuclear receptor subfamily 0 group B member 1 S homeolog): implicated via orthology, IEA based on NR0B1 (Hsa)

Disease: 46,XY sex reversal 2
A 46 XY sex reversal characterized by an XY karyotype, phenotypically female genitalia and failure to develop secondary sexual characteristics at puberty including menstruation that has material basis in hemizygous duplication of the NR0B1 gene on chromosome Xp21.2.
Identifier: DOID:0111777
Synonyms: 46XY sex reversal 2, dosage-sensitive; 46,XY sex reversal, DAX1-related; dosage-sensitive sex reversal; DSS; SRXY2
Parent terms: is a X-linked monogenic disease; is a 46,XY complete gonadal dysgenesis
